# internal mRNA (guanine-N7-)-methyltransferase activity

Organism: Macaca mulatta
Source: Gene Ontology annotations
Aspect: molecular function
Evidence codes: IEA electronic annotation

Catalysis of the reaction: a guanosine in mRNA + S-adenosyl-L-methionine = an N(7)-methylguanosine in mRNA + S-adenosyl-L-homocysteine.

Genes annotated directly (1):
- METTL1 (methyltransferase 1, tRNA methylguanosine): enables, IEA

Identifier: GO:0160090
Parent terms: is a mRNA methyltransferase activity
